Set: SCLC essential all
Species: Homo sapiens
Database: Enrichr library Enrichr Users Contributed Lists 2020
Set type: gene lists contributed by users
Resource: https://maayanlab.cloud/Enrichr

Genes (233):
ACO2, ACOT13, ACOT8, ACSL6, ACSM2A, ACSM2B, AFF1, AMOTL2, APBA1, ARID1A, ATF5, ATP6V1G3, BACE1, BARHL1, BCL2L1, BET1L, CAB39, CAMKK1, CASP8AP2, CBLL1, CBLL2, CCM2, CD72, CDC45, CDH8,
CDK11A, CDK11B, CDK13, CDK16, CDK2, CENPT, CHRNA2, CKAP5, CKS1B, COL7A1, COX4I1, CSE1L, CTNNBL1, CTSK, CWC15, CWC22, CXCR4, CYC1, CYTL1, DCAF7, DDX3X, DEFB107A, DEFB107B, DGCR6, DGCR6L,
DHX38, DHX9, DUT, E2F1, ECM2, EEPD1, EFTUD2, EIF2B3, EIF2B4, EIF2S2, EP400, ERCC2, FARP1, FBXO25, FKBP1A, FKBP1C, FLNA, FOXI2, FRAT1, GFI1, GLB1, GLYR1, GPN3, GPX4, GRPEL1,
GTF2A2, HCCS, HDAC11, HSPA8, HSPA9, HSPE1, INCA1, INHA, INSL6, JAG1, KDM1A, KLF2, KLF6, KLHL32, KRTAP1-1, KRTAP1-3, KRTAP1-4, KRTAP1-5, LCMT1, LGR6, LHFPL5, LIMD1, LRP3, LSM6, LYZ,
MAF1, MAP3K8, MAX, MBOAT7, MLLT3, MMS22L, MRPL16, MRPL22, MRPL36, MRPS15, MRPS17, MRPS33, MTX1, MVD, MYL12A, MYL12B, MYT1, NDUFAB1, NEDD8, NISCH, NKX3-1, NLRX1, NPTN, NR2C2AP, NR5A1,
NSMCE4A, NUP93, ORC1, PGLYRP1, PGS1, PLEKHA1, PLK1, PLRG1, PNO1, POLR2G, PPP4C, PRKRA, PSMD6, PUF60, RAB35, RACGAP1, RAD21, RBM22, RBX1, RCBTB1, RCCD1, RCOR1, RGS10, RIN3, RING1,
RNPS1, RPAP1, RPL21, RPS14, RPS3A, RPS6, SCAP, SCUBE1, SDCBP, SEC22C, SENP1, SERPINB6, SH2D6, SIPA1L3, SIRPD, SKP2, SLC12A1, SLC38A3, SLC39A3, SMARCA4, SMARCB1, SMARCE1, SMC1A, SMIM11, SMN1,
SMN2, SMNDC1, SNRNP25, SOAT2, SPC24, SRSF1, SRSF2, SRSF3, SRSF7, SSBP4, STAG2, STARD5, STRN4, SUZ12, SYNDIG1, SYT9, TACR2, TAF1, TAF1D, TAF1L, TAF4, TAF8, TFDP1, TFDP3, THG1L,
TMEM86B, TMEM8B, TOMM40, TONSL, TP53, TRIM43, TRIM43B, TRIM49, TRIM49B, TRIM49C, TRIM49D1, TRIM49D2, TRIM51, TRIM51G, TRIM64, TRIM64B, TRIM64C, TRIM77, TRPM3, TUBGCP2, TXN, UBA3, UBB, UBL5, UNC13B,
VPS37B, WSB1, WSB2, XRCC6, XYLT1, ZNF189, ZNF250, ZNF367
